inviable elongated septated mononucleate vegetative cell
Schizosaccharomyces pombe, PomBase single-locus phenotype annotations

A cell phenotype in which a cell is inviable, contains one nucleus and one or more septa and is elongated. Cells with this phenotype are inviable, and the nucleus is not in the normal location.

Identifier: FYPO:0005023
Synonyms: inviable elongated septated mononucleate cell; inviable elongated septated mononucleate cell during vegetative growth; inviable elongated septated mononucleate vegetative cell with mislocalized nucleus; inviable septated mononucleate elongated vegetative cell; lethal; elongated septated mononucleate vegetative cell
Parent terms: is a inviable septated mononucleate vegetative cell; is a inviable elongated mononucleate vegetative cell with mislocalized nucleus; is a inviable septated vegetative cell with abnormal cell morphology; is a elongated septated vegetative cell

Genes whose perturbation gives this phenotype (3):
- cdc2 (cyclin-dependent protein kinase Cdk1/Cdc2): cdc2-DL5 (amino_acid_mutation, Overexpression, microscopy) PMID:2038306
- cdc31 (centrin): cdc31-E147K (amino_acid_mutation, Knockdown, cell growth assay) PMID:12857865
- cut12 (protein Cut12): cut12delta (deletion, cell growth assay) PMID:9531532
